# Hematopoietic cells, Skin

Organism: Homo sapiens
Source: singleCellBase
Tissue: Skin

Markers, PMID 30355494 (2):
- CD1A (CD1a molecule)
- CD207 (CD207 molecule)

Subtypes: Langerhans cells
Papers: Transcriptional Programming of Normal and Inflamed Human Epidermis at Single-Cell Resolution
